Organism: Homo sapiens
Source: miEAA, miRPathDB GO Biological process mature

microRNAs (48):
hsa-miR-101-3p hsa-miR-1179 hsa-miR-124-3p hsa-miR-125a-5p hsa-miR-125b-5p hsa-miR-130b-3p hsa-miR-133b hsa-miR-135a-5p hsa-miR-138-5p hsa-miR-141-3p hsa-miR-144-3p hsa-miR-153-3p hsa-miR-155-5p hsa-miR-181a-5p hsa-miR-181b-5p hsa-miR-181d-5p hsa-miR-18a-5p hsa-miR-200c-3p hsa-miR-203a-3p hsa-miR-205-5p hsa-miR-21-5p hsa-miR-22-3p hsa-miR-221-3p hsa-miR-2277-5p hsa-miR-26a-5p
hsa-miR-27a-3p hsa-miR-27a-5p hsa-miR-27b-3p hsa-miR-30a-3p hsa-miR-30a-5p hsa-miR-30c-5p hsa-miR-339-3p hsa-miR-33a-5p hsa-miR-34a-3p hsa-miR-34a-5p hsa-miR-34c-3p hsa-miR-4256 hsa-miR-4750-3p hsa-miR-548ac hsa-miR-548bb-3p hsa-miR-548d-3p hsa-miR-548h-3p hsa-miR-548z hsa-miR-574-3p hsa-miR-744-5p hsa-miR-9-3p hsa-miR-9-5p hsa-miR-92a-3p

microRNA set: cellular response to steroid hormone stimulus
